Set: Quinidine
Species: Homo sapiens
Database: Enrichr library MAGMA Drugs and Diseases
Set type: genes mapped to variants associated with a trait
Resource: https://github.com/nybell/drugsets/tree/main/DATA/GENESETS

Genes (21):
ABCB1, CYP1A2, CYP2C19, CYP2C9, CYP2D6, CYP3A4, CYP3A7, KCNA5, KCNA7, KCNE1, KCNH1, KCNH2, KCNH5, KCNK1, KCNK16, KCNK5, KCNK6, KCNT1, KCNU1, SCN5A, SLC29A4
